Gene list: positive regulation of cell size (GO:0045793)
Species: Drosophila melanogaster
Database: FlyEnrichr library GO Biological Process 2018
Set type: genes annotated to a Gene Ontology biological process

Genes (36):
- hppy (happyhour)
- Pdk1 (Phosphoinositide-dependent kinase 1)
- LTV1 (LTV1 ribosome biogenesis factor)
- Ilp2 (Insulin-like peptide 2)
- p38b (p38b MAP kinase)
- Mekk1 (Mekk1)
- rictor (rapamycin-insensitive companion of Tor)
- Pi3K92E (Phosphatidylinositol 3-kinase 92E)
- lic (licorne)
- sNPF (short neuropeptide F precursor)
- dop (drop out)
- raptor (raptor)
- Akt (Akt kinase)
- Ras85D (Ras oncogene at 85D)
- Tctp (Translationally controlled tumor protein)
- Myt1 (Myt1)
- Nipped-B (Nipped-B)
- Polr1B (RNA polymerase I subunit B)
- Stacl (Stac-like)
- CG1227 (uncharacterized protein)
- Nup44A (Nucleoporin at 44A)
- MAPk-Ak2 (MAP kinase activated protein-kinase-2)
- mio (missing oocyte)
- p38a (p38a MAP kinase)
- InR (Insulin-like receptor)
- chico (chico)
- btsz (bitesize)
- Girdin (girdin)
- trbl (tribbles)
- Gcn2 (Gcn2)
- Rheb (Ras homolog enriched in brain)
- mTor (mechanistic Target of rapamycin)
- Lst8 (Lst8)
- Desat1 (Desaturase 1)
- S6k (Ribosomal protein S6 kinase)
- Myc (Myc)
